Monosomy 22
Homo sapiens, DisGeNET, all sources

UMLS: C0795878
Class: Disease or Syndrome

Score below 0.1, mostly text-mined (14):
SMARCB1, NF2, ABL1, ANPEP, BCL2, CD69, CD55, ERBB2, ERG, MTTP, PDGFB, PDGFRB, CTNNA3, SHANK3
